Organism: Mus musculus
Source: miEAA, GO Annotations indirect mature

microRNAs (11):
mmu-miR-10a-5p, mmu-miR-10b-5p, mmu-miR-1946a, mmu-miR-290a-5p, mmu-miR-292a-5p, mmu-miR-297a-5p, mmu-miR-3082-5p, mmu-miR-3102-5p, mmu-miR-323-5p, mmu-miR-339-5p, mmu-miR-706

microRNA set: transmembrane monodehydroascorbate reductase activity (GO:0140575)
